Organism: Sus scrofa
Source: Gene Ontology annotations
Aspect: molecular function
Evidence codes: IEA electronic annotation

Genes annotated directly (2):
- ATP6V1A (ATPase H+ transporting V1 subunit A): contributes to, IEA
- ATP6V0D1 (ATPase H+ transporting V0 subunit d1): contributes to, IEA

GO term: guanyl nucleotide exchange factor activator activity
Binds to and increases the activity of a guanyl nucleotide exchange factor.
Identifier: GO:0160124
Parent terms: is a enzyme activator activity
